Pongo pygmaeus: curated Gene Ontology annotations (part 2 of 3)
Source: UniProt-GOA
Evidence codes: IDA direct assay; ISS sequence or structural similarity

negative regulation of protein targeting to membrane (biological process, GO:0090315)
- GDI1: involved in, ISS

negative regulation of satellite cell differentiation (biological process, GO:1902725)
- MSTN: involved in, ISS

negative regulation of skeletal muscle satellite cell proliferation (biological process, GO:1902723)
- MSTN: involved in, ISS

negative regulation of smooth muscle cell proliferation (biological process, GO:0048662)
- ANG: involved in, ISS

negative regulation of steroid biosynthetic process (biological process, GO:0010894)
- NR0B1: acts upstream of, ISS

negative regulation of stress-activated MAPK cascade (biological process, GO:0032873)
- PPIA: involved in, ISS
- MYC: involved in, ISS

negative regulation of syncytium formation by plasma membrane fusion (biological process, GO:0034242)
- ERVW-1 (Syncytin-1): involved in, ISS
- ERVFRD-1 (Syncytin-2): involved in, ISS

negative regulation of transcription by RNA polymerase II (biological process, GO:0000122)
- ZHX1 (Zinc fingers and homeoboxes protein 1): involved in, ISS

negative regulation of translation in response to stress (biological process, GO:0032055)
- ANG: involved in, ISS

neural crest cell fate specification (biological process, GO:0014036)
- GSC: involved in, ISS
- SOX9: involved in, ISS

neural precursor cell proliferation (biological process, GO:0061351)
- NDUFS2: involved in, ISS

neurofilament cytoskeleton organization (biological process, GO:0060052)
- SOD1: involved in, ISS

neurogenesis (biological process, GO:0022008)
- NDUFS2: involved in, ISS

neuron migration (biological process, GO:0001764)
- DNAAF4: involved in, ISS

neuron projection development (biological process, GO:0031175)
- PQBP1: involved in, ISS
- APOE: involved in, ISS

neutrophil activation (biological process, GO:0042119)
- CAMP (Cathelicidin antimicrobial peptide): involved in, ISS

neutrophil chemotaxis (biological process, GO:0030593)
- PPIA: involved in, ISS

nucleosome assembly (biological process, GO:0006334)
- SOX9: involved in, ISS

oligodendrocyte progenitor proliferation (biological process, GO:0070444)
- ADGRG1: involved in, ISS

oligosaccharide metabolic process (biological process, GO:0009311)
- FUT5: involved in, ISS
- FUT3: involved in, ISS

otic vesicle formation (biological process, GO:0030916)
- SOX9: involved in, ISS

outer dynein arm assembly (biological process, GO:0036158)
- DNAAF4: involved in, ISS

ovarian follicle development (biological process, GO:0001541)
- SOD1: involved in, ISS

peptide cross-linking (biological process, GO:0018149)
- IVL: involved in, ISS

peripheral nervous system myelin maintenance (biological process, GO:0032287)
- SOD1: involved in, ISS

phagocytosis (biological process, GO:0006909)
- LEP: involved in, ISS

phospholipase C-activating G protein-coupled receptor signaling pathway (biological process, GO:0007200)
- ADGRG1: involved in, ISS
- MRGPRX2: involved in, ISS

platelet activation (biological process, GO:0030168)
- PPIA: involved in, ISS

platelet aggregation (biological process, GO:0070527)
- PPIA: involved in, ISS

positive regulation of DNA-templated transcription (biological process, GO:0045893)
- BRCA1: involved in, ISS
- MYC: involved in, ISS

positive regulation of ERK1 and ERK2 cascade (biological process, GO:0070374)
- C5AR1: involved in, ISS

positive regulation of MAPK cascade (biological process, GO:0043410)
- LEP: involved in, ISS
- TRIM5: involved in, ISS
- PPIA: involved in, ISS
- SOD1: acts upstream of or within, ISS

positive regulation of NLRP3 inflammasome complex assembly (biological process, GO:1900227)
- TLR4: involved in, ISS
- MYD88: involved in, ISS

positive regulation of Rho protein signal transduction (biological process, GO:0035025)
- ADGRG1: involved in, ISS

positive regulation of T cell proliferation (biological process, GO:0042102)
- LEP: involved in, ISS

positive regulation of TOR signaling (biological process, GO:0032008)
- LEP: involved in, ISS

positive regulation of amyloid-beta clearance (biological process, GO:1900223)
- APOE: involved in, ISS

positive regulation of axon extension (biological process, GO:0045773)
- MAPT: involved in, ISS

positive regulation of branching involved in ureteric bud morphogenesis (biological process, GO:0090190)
- SOX9: involved in, ISS

positive regulation of canonical NF-kappaB signal transduction (biological process, GO:0043123)
- TRIM5: involved in, ISS

positive regulation of cartilage development (biological process, GO:0061036)
- SOX9: involved in, ISS

positive regulation of cell adhesion (biological process, GO:0045785)
- ADGRG1: involved in, ISS

positive regulation of cell population proliferation (biological process, GO:0008284)
- SOX9: involved in, ISS

positive regulation of cell-cell adhesion (biological process, GO:0022409)
- FUT3: involved in, ISS

positive regulation of chemokine production (biological process, GO:0032722)
- MRGPRX2: involved in, ISS

positive regulation of chondrocyte differentiation (biological process, GO:0032332)
- SOX9: involved in, ISS

positive regulation of cytokine production (biological process, GO:0001819)
- MRGPRX2: involved in, ISS
- SOD1: involved in, ISS

positive regulation of defense response to virus by host (biological process, GO:0002230)
- PQBP1: involved in, ISS

positive regulation of endothelial cell proliferation (biological process, GO:0001938)
- ANG: involved in, ISS

positive regulation of epithelial cell differentiation (biological process, GO:0030858)
- SOX9: involved in, ISS

positive regulation of epithelial cell migration (biological process, GO:0010634)
- SOX9: involved in, ISS

positive regulation of epithelial cell proliferation (biological process, GO:0050679)
- C5AR1: involved in, ISS
- SOX9: involved in, ISS
- MYC: involved in, ISS

positive regulation of fibroblast proliferation (biological process, GO:0048146)
- MYC: involved in, ISS

positive regulation of flagellated sperm motility involved in capacitation (biological process, GO:0060474)
- DEFB1: involved in, ISS

positive regulation of gene expression (biological process, GO:0010628)
- SOX9: involved in, ISS

positive regulation of gene expression via chromosomal CpG island demethylation (biological process, GO:0044029)
- APOBEC1 (C->U-editing enzyme APOBEC-1): involved in, ISS
- APOBEC2 (Probable C->U-editing enzyme APOBEC-2): involved in, ISS
- APEX1: involved in, ISS

positive regulation of interleukin-1 beta production (biological process, GO:0032731)
- TLR4: involved in, ISS
- MYD88: involved in, ISS

positive regulation of interleukin-12 production (biological process, GO:0032735)
- LEP: involved in, ISS

positive regulation of interleukin-6 production (biological process, GO:0032755)
- LEP: involved in, ISS

positive regulation of interleukin-8 production (biological process, GO:0032757)
- LEP: involved in, ISS

positive regulation of kidney development (biological process, GO:0090184)
- SOX9: involved in, ISS

positive regulation of lamellipodium assembly (biological process, GO:0010592)
- MSTN: involved in, ISS

positive regulation of macrophage chemotaxis (biological process, GO:0010759)
- MSTN: involved in, ISS

positive regulation of male gonad development (biological process, GO:2000020)
- SOX9: involved in, ISS

positive regulation of mesenchymal cell proliferation (biological process, GO:0002053)
- SOX9: involved in, ISS

positive regulation of mesenchymal stem cell differentiation (biological process, GO:2000741)
- SOX9: involved in, ISS

positive regulation of microtubule polymerization (biological process, GO:0031116)
- MAPT: involved in, ISS

positive regulation of natural killer cell mediated cytotoxicity (biological process, GO:0045954)
- KLRK1 (NKG2-D type II integral membrane protein): involved in, ISS

positive regulation of neurotransmitter secretion (biological process, GO:0001956)
- BGLAP: involved in, ISS

positive regulation of neutrophil migration (biological process, GO:1902624)
- MRGPRX2: involved in, ISS

positive regulation of nuclear cell cycle DNA replication (biological process, GO:0010571)
- ATRX: involved in, ISS

positive regulation of p38MAPK cascade (biological process, GO:1900745)
- LEP: involved in, ISS

positive regulation of phosphatidylinositol 3-kinase/protein kinase B signal transduction (biological process, GO:0051897)
- LEP: involved in, ISS

positive regulation of protein phosphorylation (biological process, GO:0001934)
- PPIA: involved in, ISS

positive regulation of protein processing (biological process, GO:0010954)
- TNP2 (Nuclear transition protein 2): involved in, ISS

positive regulation of protein secretion (biological process, GO:0050714)
- ANG: involved in, ISS

positive regulation of receptor signaling pathway via JAK-STAT (biological process, GO:0046427)
- LEP: involved in, ISS

positive regulation of synapse assembly (biological process, GO:0051965)
- IL1RAPL1: involved in, ISS

positive regulation of telomere maintenance (biological process, GO:0032206)
- ATRX: involved in, ISS

positive regulation of transcription by RNA polymerase II (biological process, GO:0045944)
- SOX9: involved in, ISS
- CDX1 (Homeobox protein CDX-1): involved in, ISS
- ATRX: involved in, ISS
- MYC: involved in, ISS

positive regulation of tumor necrosis factor production (biological process, GO:0032760)
- LEP: involved in, ISS

positive regulation of type I interferon production (biological process, GO:0032481)
- PQBP1: involved in, ISS

positive regulation of vascular endothelial growth factor signaling pathway (biological process, GO:1900748)
- ADGRG1: involved in, ISS

prostaglandin biosynthetic process (biological process, GO:0001516)
- PTGDS (Prostaglandin-H2 D-isomerase): involved in, ISS

prostaglandin secretion (biological process, GO:0032310)
- LEP: involved in, ISS

protein K6-linked ubiquitination (biological process, GO:0085020)
- BRCA1: involved in, ISS

protein K63-linked ubiquitination (biological process, GO:0070534)
- TRIM5: involved in, ISS

protein N-linked glycosylation (biological process, GO:0006487)
- FUT5: involved in, ISS
- FUT6: involved in, ISS
- FUT3: involved in, ISS

protein O-linked glycosylation (biological process, GO:0006493)
- FUT5: involved in, ISS
- FUT6: involved in, ISS
- FUT3: involved in, ISS

protein O-linked glycosylation via fucose (biological process, GO:0036066)
- FUT6: involved in, ISS

protein autoubiquitination (biological process, GO:0051865)
- BRCA1: involved in, ISS

protein peptidyl-prolyl isomerization (biological process, GO:0000413)
- PPIA: involved in, ISS

protein-containing complex assembly (biological process, GO:0065003)
- SOX9: involved in, ISS
- Q15JD9: involved in, ISS

proton motive force-driven ATP synthesis (biological process, GO:0015986)
- MT-ATP6 (ATP synthase F(0) complex subunit a): involved in, ISS

proton transmembrane transport (biological process, GO:1902600)
- MT-ATP6: involved in, ISS

putamen development (biological process, GO:0021758)
- FOXP2: involved in, ISS

rRNA metabolic process (biological process, GO:0016072)
- MYC: acts upstream of, ISS

rRNA transcription (biological process, GO:0009303)
- ANG: involved in, ISS

reactive oxygen species metabolic process (biological process, GO:0072593)
- SOD1: involved in, ISS
- NDUFS3: involved in, ISS
- NDUFS4: involved in, ISS

regulation of DNA-templated transcription (biological process, GO:0006355)
- MYC: involved in, ISS

regulation of RNA splicing (biological process, GO:0043484)
- AFF2 (AF4/FMR2 family member 2): involved in, ISS

regulation of T cell anergy (biological process, GO:0002667)
- CLC: involved in, ISS

regulation of T cell cytokine production (biological process, GO:0002724)
- CLC: involved in, ISS

regulation of actin filament polymerization (biological process, GO:0030833)
- PAK3: involved in, ISS

regulation of activated T cell proliferation (biological process, GO:0046006)
- CLC: involved in, ISS

regulation of angiogenesis (biological process, GO:0045765)
- LEP: involved in, ISS

regulation of apoptotic process (biological process, GO:0042981)
- SOX9: involved in, ISS
- APEX1: involved in, ISS

regulation of apoptotic signaling pathway (biological process, GO:2001233)
- PPIA: involved in, ISS

regulation of blood pressure (biological process, GO:0008217)
- SOD1: involved in, ISS

regulation of bone remodeling (biological process, GO:0046850)
- LEP: involved in, ISS

regulation of brown fat cell differentiation (biological process, GO:0090335)
- LEP: involved in, ISS

regulation of cartilage development (biological process, GO:0061035)
- SOX9: involved in, ISS

regulation of cell cycle (biological process, GO:0051726)
- LEP: involved in, ISS

regulation of cell cycle process (biological process, GO:0010564)
- SOX9: involved in, ISS

regulation of cell migration (biological process, GO:0030334)
- FUT3: involved in, ISS

regulation of cell population proliferation (biological process, GO:0042127)
- SOX9: involved in, ISS
- FUT3: involved in, ISS

regulation of cell proliferation involved in tissue homeostasis (biological process, GO:0060784)
- SOX9: involved in, ISS

regulation of cytokine production involved in inflammatory response (biological process, GO:1900015)
- LEP: involved in, ISS

regulation of dopamine metabolic process (biological process, GO:0042053)
- HTR1A: involved in, ISS

regulation of endothelial cell proliferation (biological process, GO:0001936)
- LEP: involved in, ISS

regulation of intracellular estrogen receptor signaling pathway (biological process, GO:0033146)
- DNAAF4: involved in, ISS

regulation of lipopolysaccharide-mediated signaling pathway (biological process, GO:0031664)
- TRIM5: involved in, ISS

regulation of mRNA stability (biological process, GO:0043488)
- APEX1: involved in, ISS

regulation of mitochondrial membrane potential (biological process, GO:0051881)
- SOD1: involved in, ISS

regulation of multicellular organism growth (biological process, GO:0040014)
- SOD1: involved in, ISS

regulation of natural killer cell activation (biological process, GO:0032814)
- LEP: involved in, ISS

regulation of natural killer cell mediated cytotoxicity (biological process, GO:0042269)
- LEP: involved in, ISS

regulation of natural killer cell proliferation (biological process, GO:0032817)
- LEP: involved in, ISS

regulation of neuron apoptotic process (biological process, GO:0043523)
- PCSK9: involved in, ISS

regulation of neuron projection development (biological process, GO:0010975)
- IL1RAPL1: involved in, ISS

regulation of nitric-oxide synthase activity (biological process, GO:0050999)
- LEP: involved in, ISS

regulation of proteasomal protein catabolic process (biological process, GO:0061136)
- DNAAF4: involved in, ISS

regulation of serotonin secretion (biological process, GO:0014062)
- HTR1A: involved in, ISS

regulation of somatic stem cell population maintenance (biological process, GO:1904672)
- MYC: involved in, ISS

regulation of somitogenesis (biological process, GO:0014807)
- CDX1: involved in, ISS

regulation of synapse pruning (biological process, GO:1905806)
- ADGRG1: involved in, ISS

regulation of telomere maintenance (biological process, GO:0032204)
- MYC: involved in, ISS

regulation of testosterone biosynthetic process (biological process, GO:2000224)
- BGLAP: involved in, ISS

regulation of transcription by RNA polymerase II (biological process, GO:0006357)
- BRCA1: involved in, ISS
- SOD2: involved in, ISS

regulation of viral genome replication (biological process, GO:0045069)
- PPIA: involved in, ISS

relaxation of vascular associated smooth muscle (biological process, GO:0060087)
- SOD1: involved in, ISS

removal of superoxide radicals (biological process, GO:0019430)
- MB (Myoglobin): involved in, ISS
- SOD1: involved in, ISS

renal vesicle induction (biological process, GO:0072034)
- SOX9: involved in, ISS

replication fork processing (biological process, GO:0031297)
- ATRX: involved in, ISS

respiratory chain complex IV assembly (biological process, GO:0008535)
- MT-CO3 (Cytochrome c oxidase subunit 3): involved in, ISS

respiratory electron transport chain (biological process, GO:0022904)
- UQCRFS1 (Cytochrome b-c1 complex subunit Rieske, mitochondrial): involved in, ISS

response to UV-B (biological process, GO:0010224)
- IVL: involved in, ISS

response to axon injury (biological process, GO:0048678)
- SOD1: involved in, ISS

response to cAMP (biological process, GO:0051591)
- NDUFS4: involved in, ISS

response to ethanol (biological process, GO:0045471)
- SOD1: involved in, ISS

response to fatty acid (biological process, GO:0070542)
- SOX9: involved in, ISS

response to heat (biological process, GO:0009408)
- SOD1: involved in, ISS

response to hydrogen peroxide (biological process, GO:0042542)
- SOD1: involved in, ISS

response to hypoxia (biological process, GO:0001666)
- ANG: involved in, ISS
- Q15JD9: involved in, ISS

response to oxidative stress (biological process, GO:0006979)
- GPX4: involved in, ISS

response to pain (biological process, GO:0048265)
- MRGPRX2: involved in, ISS

response to superoxide (biological process, GO:0000303)
- SOD1: involved in, ISS

response to xenobiotic stimulus (biological process, GO:0009410)
- MYC: involved in, ISS

retina development in camera-type eye (biological process, GO:0060041)
- SOX9: involved in, ISS

retina homeostasis (biological process, GO:0001895)
- SOD1: involved in, ISS

retinal rod cell differentiation (biological process, GO:0060221)
- SOX9: involved in, ISS

sclerotome development (biological process, GO:0061056)
- MEOX1: involved in, ISS

sensory perception of sound (biological process, GO:0007605)
- SOD1: involved in, ISS

serotonin metabolic process (biological process, GO:0042428)
- HTR1A: involved in, ISS

serotonin receptor signaling pathway (biological process, GO:0007210)
- HTR1A: involved in, ISS

sexual reproduction (biological process, GO:0019953)
- LEP: involved in, ISS

signal transduction (biological process, GO:0007165)
- SOX9: involved in, ISS

signaling (biological process, GO:0023052)
- ANG: involved in, ISS

skeletal system development (biological process, GO:0001501)
- SOX9: involved in, ISS

somatic stem cell population maintenance (biological process, GO:0035019)
- SOX9: involved in, ISS

somite development (biological process, GO:0061053)
- MEOX1: involved in, ISS

sperm DNA condensation (biological process, GO:0035092)
- TNP2: involved in, ISS

spermatogenesis (biological process, GO:0007283)
- ZSCAN21: involved in, ISS
- GPX4: involved in, ISS
- SOX9: involved in, ISS
- PRM2 (Protamine-2): involved in, ISS
- SOD1: involved in, ISS

stimulatory C-type lectin receptor signaling pathway (biological process, GO:0002223)
- KLRD1: involved in, ISS

subtelomeric heterochromatin formation (biological process, GO:0031509)
- ATRX: involved in, ISS

succinate metabolic process (biological process, GO:0006105)
- ALDH5A1: involved in, ISS

superoxide metabolic process (biological process, GO:0006801)
- SOD1: involved in, ISS
- SOD2: involved in, ISS

syncytium formation by cell-cell fusion (biological process, GO:0000768)
- ERVFRD-1: involved in, IDA PMID:14557543

telomere maintenance via telomere lengthening (biological process, GO:0010833)
- ZSCAN4 (Zinc finger and SCAN domain-containing protein 4): involved in, ISS

tissue homeostasis (biological process, GO:0001894)
- SOX9: involved in, ISS

toll-like receptor 8 signaling pathway (biological process, GO:0034158)
- MYD88: involved in, ISS

translational initiation (biological process, GO:0006413)
- Q2VIR0 (protein-synthesizing GTPase): involved in, ISS

transmission of nerve impulse (biological process, GO:0019226)
- SOD1: involved in, ISS

transposable element silencing (biological process, GO:0010526)
- APOBEC3G: involved in, ISS

triglyceride-rich lipoprotein particle clearance (biological process, GO:0071830)
- APOE: involved in, ISS

type B pancreatic cell proliferation (biological process, GO:0044342)
- BGLAP: involved in, ISS

very-low-density lipoprotein particle clearance (biological process, GO:0034447)
- APOE: involved in, ISS

3'-5' exonuclease activity (molecular function, GO:0008408)
- APEX1: enables, ISS

3-galactosyl-N-acetylglucosaminide 4-alpha-L-fucosyltransferase activity (molecular function, GO:0017060)
- FUT5: enables, ISS
- FUT3: enables, ISS

4-galactosyl-N-acetylglucosaminide 3-alpha-L-fucosyltransferase activity (molecular function, GO:0017083)
- FUT5: enables, ISS
- FUT6: enables, ISS
- FUT3: enables, ISS

C-C chemokine receptor activity (molecular function, GO:0016493)
- CCR5 (C-C chemokine receptor type 5): enables, ISS
- MRGPRX2: enables, ISS

CCR6 chemokine receptor binding (molecular function, GO:0031731)
- DEFB1: enables, ISS

DNA binding (molecular function, GO:0003677)
- SOX9: enables, ISS
- FOXP2: enables, ISS
- MYC: enables, ISS

DNA hairpin binding (molecular function, GO:0032448)
- NR0B1: enables, ISS

DNA-(abasic site) binding (molecular function, GO:0140431)
- APEX1: enables, ISS

DNA-(apurinic or apyrimidinic site) endonuclease activity (molecular function, GO:0003906)
- APEX1: enables, ISS

DNA-binding transcription activator activity, RNA polymerase II-specific (molecular function, GO:0001228)
- SOX9: enables, ISS

DNA-binding transcription factor activity (molecular function, GO:0003700)
- SOX9: enables, ISS
- MEOX1: enables, ISS
- CDX1: enables, ISS

DNA-binding transcription factor activity, RNA polymerase II-specific (molecular function, GO:0000981)
- SOX9: enables, ISS
- MYC: enables, ISS

E-box binding (molecular function, GO:0070888)
- MYC: enables, ISS

G protein-coupled acetylcholine receptor activity (molecular function, GO:0016907)
- CHRM3: enables, ISS

G protein-coupled opioid receptor activity (molecular function, GO:0004985)
- MRGPRX2: enables, ISS

G protein-coupled receptor activity (molecular function, GO:0004930)
- ADGRG1: enables, ISS
- MRGPRX2: enables, ISS
- FPR1 (N-formyl peptide receptor 1): enables, ISS

G protein-coupled serotonin receptor activity (molecular function, GO:0004993)
- HTR1A: enables, ISS

G-quadruplex RNA binding (molecular function, GO:0002151)
- AFF2: enables, ISS

MAP kinase kinase activity (molecular function, GO:0004708)
- PAK3: enables, ISS

N-acetyl-beta-D-glucosaminide beta-(1,3)-galactosyltransferase activity (molecular function, GO:0008499)
- B3GALT1 (Beta-1,3-galactosyltransferase 1): enables, ISS

NADH dehydrogenase (ubiquinone) activity (molecular function, GO:0008137)
- MT-ND6: enables, ISS
- MT-ND2 (NADH-ubiquinone oxidoreductase chain 2): enables, ISS
- NDUFS7: enables, ISS
- MT-ND4: enables, ISS
- MT-ND1: enables, ISS
- NDUFV2: enables, ISS
- MT-ND5: enables, ISS
- MT-ND3: enables, ISS
- NDUFS2: enables, ISS
- MT-ND4L (NADH-ubiquinone oxidoreductase chain 4L): enables, ISS
- NDUFB7 (NADH dehydrogenase [ubiquinone] 1 beta subcomplex subunit 7): enables, ISS
- NDUFV1: enables, ISS
- NDUFS8: enables, ISS; contributes to, ISS
- NDUFS3: enables, ISS
- NDUFS1: enables, ISS; contributes to, ISS
- NDUFS4: contributes to, ISS

NADH dehydrogenase activity (molecular function, GO:0003954)
- NDUFS7: contributes to, ISS
- NDUFS2: contributes to, ISS
- NDUFS8: contributes to, ISS
- NDUFS3: enables, ISS
